# CD4-positive, alpha-beta T cell lineage commitment

Organism: Bos taurus
Source: Gene Ontology annotations
Aspect: biological process
Evidence codes: ISS sequence or structural similarity

The process in which an immature T cell becomes committed to becoming a CD4-positive, alpha-beta T cell.

Genes annotated directly (1):
- CTSV (cathepsin V): involved in, ISS

Further genes annotated to more specific terms (7):
IRF4 STAT3 TBX21 MTOR LY9 IL6 BATF

Identifier: GO:0043373
Synonyms: CD4-positive, alpha-beta T lymphocyte lineage commitment; CD4-positive, alpha-beta T-cell lineage commitment; CD4-positive, alpha-beta T-lymphocyte lineage commitment
Parent terms: is a alpha-beta T cell lineage commitment; is a CD4-positive or CD8-positive, alpha-beta T cell lineage commitment; part of CD4-positive, alpha-beta T cell differentiation
Child terms with annotated genes: T-helper cell lineage commitment (7)
